Capillary-venous malformation
Homo sapiens, Orphanet rare diseases and associated genes

Identifier: ORPHA:717611
Parent terms: is a Isolated combined vascular malformation; is a Genetic vascular anomaly; is a Rare combined vascular malformation

Associated genes (2):
- TEK (TEK receptor tyrosine kinase): disease-causing somatic mutation(s), PMID:38880808
- PIK3CA (phosphatidylinositol-4,5-bisphosphate 3-kinase catalytic subunit alpha): disease-causing somatic mutation(s), PMID:38880808
